methylarsonate reductase activity
Danio rerio, Gene Ontology annotations

Catalysis of the reaction: 2 glutathione + H+ + methylarsonate = glutathione disulfide + H2O + methylarsonous acid.

Identifier: GO:0050610
Parent terms: is a oxidoreductase activity, acting on phosphorus or arsenic in donors, disulfide as acceptor
Aspect: molecular function
Evidence codes: IEA electronic annotation

Genes annotated directly (1):
- gsto2 (glutathione S-transferase omega 2): enables, IEA
